Gene set: Zinc finger C2H2-type
Species: Saccharomyces cerevisiae
Database: YeastEnrichr library InterPro Domains 2019
Set type: genes whose proteins contain a domain or belong to a family

Genes (44):
- MSN4 (stress-responsive transcriptional activator MSN4)
- TDA9 (Tda9p)
- RME1 (Rme1p)
- AZF1 (Azf1p)
- BUD20 (Bud20p)
- PZF1 (Pzf1p)
- STP2 (Stp2p)
- SSL1 (TFIIH/NER complex subunit SSL1)
- ACE2 (DNA-binding transcription factor ACE2)
- MIG3 (Mig3p)
- SNU23 (U4/U6-U5 snRNP complex subunit SNU23)
- MET31 (Met31p)
- RSF2 (Rsf2p)
- STP4 (Stp4p)
- STP3 (Stp3p)
- SWI5 (DNA-binding transcription factor SWI5)
- GIS1 (histone demethylase GIS1)
- NRG2 (Nrg2p)
- CRZ1 (DNA-binding transcription factor CRZ1)
- STP1 (Stp1p)
- JJJ1 (Jjj1p)
- PRP9 (SF3a splicing factor complex subunit PRP9)
- PEP7 (phosphatidylinositol-3-phosphate binding protein)
- MET32 (Met32p)
- RPN4 (stress-regulated transcription factor RPN4)
- ZAP1 (Zap1p)
- ADR1 (DNA-binding transcription factor ADR1)
- RPH1 (Rph1p)
- BRE1 (E3 ubiquitin-protein ligase BRE1)
- FZF1 (Fzf1p)
- MSN2 (stress-responsive transcriptional activator MSN2)
- HEL2 (E3 ubiquitin-protein ligase HEL2)
- MIG2 (Mig2p)
- RIM101 (alkaline-responsive transcriptional regulator RIM101)
- OTU1 (ubiquitin-specific protease OTU1)
- USV1 (Usv1p)
- VMS1 (Vms1p)
- MIG1 (transcription factor MIG1)
- NRG1 (transcriptional regulator NRG1)
- SFP1 (zinc-coordinating transcription factor SFP1)
- RTS2 (Rts2p)
- RGM1 (Rgm1p)
- MOT3 (Mot3p)
- REI1 (Rei1p)
